Term: ileocecum
Species: Homo sapiens
Database: TISSUES (Jensen lab), knowledge channel; confidence from 1 to 5
Description: The ileum and cecum considered as one organ.
Identifier: BTO:0002273
Parent terms: part of intestine
Child terms with annotated genes: ileum (49)
Aspect: BrendaTissueOBO

Genes annotated directly: confidence 4, UniProtKB-RC (49):
SLITRK6, PID1, FABP6, MARCHF1, DHX35, SLC10A2, NAALADL1, POF1B, GUCA2A, C14orf119, DCAF10, CREB3L3, COG4, SP110, TMIGD1, CDC42EP4, RNF20, CHN2, TERF2IP, METTL25, MAGI3, TTC38, FAM13A, DENND1C, FAM111A,
B3GNT6, TM4SF20, BANK1, SLC13A1, CDHR3, VPS35, MFN1, PPP4R3A, SUSD2, MLLT6, PAG1, CIDEB, TMEM260, PLA2G2A, CTSC, VSIG10, VIRMA, YTHDF1, HCK, CTSZ, NABP1, HHLA2, HKDC1, PEX26
